negative regulation of response to food
Homo sapiens, Harmonizome dataset GO Biological Process Annotations 2015

Any process that stops, prevents, or reduces the frequency, rate or extent of a response to a food stimulus. (Gene Ontology, GO_0032096)

Link: http://amigo.geneontology.org/amigo/term/GO:0032096
Set type: biological process

Genes (11):
BBS2 BBS4 CARTPT CCK LEP MKKS NENF NPFF PPARA SPX UCN
